Organism: Homo sapiens
Source: Probes & Drugs

Targets (12):
- ALDH1A1 (aldehyde dehydrogenase 1 family member A1): biochemical pActivity 4.5
- CHRM1 (cholinergic receptor muscarinic 1): biochemical pActivity 4.8
- CYP2D6 (cytochrome P450 family 2 subfamily D member 6 (gene/pseudogene)): biochemical pActivity 5.1
- CYP3A4 (cytochrome P450 family 3 subfamily A member 4): biochemical pActivity 4.8
- DRD2 (dopamine receptor D2): cellular pActivity 6.21
- DRD3 (dopamine receptor D3): cellular pActivity 5.26
- DRD4 (dopamine receptor D4): antagonist; biochemical pActivity 8.9; cellular pActivity 8.2
- GMNN (geminin DNA replication inhibitor): biochemical pActivity 4.45
- HPGD (15-hydroxyprostaglandin dehydrogenase): biochemical pActivity 4.4
- LMNA (lamin A/C): biochemical pActivity 5.95
- PMP22 (peripheral myelin protein 22): biochemical pActivity 4.07
- TDP1 (tyrosyl-DNA phosphodiesterase 1): biochemical pActivity 8.15

Compound: U101958
